# negative regulation of lipid kinase activity (GO:0090219)

Organism: Homo sapiens
Source: miEAA, GO Annotations indirect mature

microRNAs (4):
hsa-miR-1-3p hsa-miR-484 hsa-miR-335-5p hsa-miR-590-3p
